branching involved in pancreas morphogenesis
Mus musculus, Gene Ontology annotations

The process in which the branches of the pancreas are generated and organized.

Identifier: GO:0061114
Parent terms: is a morphogenesis of a branching epithelium; part of pancreas morphogenesis
Aspect: biological process
Evidence codes: IMP mutant phenotype

Genes annotated directly (1):
- Prox1 (prospero homeobox 1): acts upstream of or within, IMP (results in morphogenesis of pancreas) PMID:22178591
